Term: colon
Species: Rattus norvegicus
Database: TISSUES (Jensen lab), knowledge channel; confidence from 1 to 5
Description: The part of the large intestine that extends from the cecum to the rectum.
Identifier: BTO:0000269
Parent terms: part of large intestine; part of colorectum
Child terms with annotated genes: colonic epithelium (1)
Aspect: BrendaTissueOBO

Genes annotated directly: confidence 4, UniProtKB-RC (4):
- Slc26a3 (solute carrier family 26 member 3)
- Mptx1 (mucosal pentraxin 1)
- Kcnq1 (potassium voltage-gated channel subfamily Q member 1)
- Nos1 (nitric oxide synthase 1)

Further genes annotated to more specific terms (1):
- Nox1 (NADPH oxidase 1)
